Disease: abdominal obesity-metabolic syndrome 3
Species: Rattus norvegicus
Database: Alliance of Genome Resources disease annotations
Description: An abdominal obesity-metabolic syndrome that has material basis in heterozygous mutation in the DYRK1B gene on chromosome 19q13.
Identifier: DOID:0060612
Synonyms: AOMS3; central obesity, type 2 diabetes, hypertension, and early-onset coronary artery disease; DYRK1B-related condition
Parent terms: is a abdominal obesity-metabolic syndrome
Evidence codes: IEA electronic annotation

Associated genes (1):
- Dyrk1b (dual specificity tyrosine phosphorylation regulated kinase 1B): implicated via orthology, IEA based on DYRK1B (Hsa)
